SB-211742
Homo sapiens, Probes & Drugs

Targets (14):
- ATM (ATM serine/threonine kinase): inhibitor; biochemical pActivity 6.74
- ATR (ATR checkpoint kinase): inhibitor; biochemical pActivity 6.07
- MAPK11 (mitogen-activated protein kinase 11): biochemical pActivity 5.19
- MAPK12 (mitogen-activated protein kinase 12): biochemical pActivity 5.19
- MAPK13 (mitogen-activated protein kinase 13): biochemical pActivity 5.19
- MAPK14 (mitogen-activated protein kinase 14): biochemical pActivity 5.19
- MTOR (mechanistic target of rapamycin kinase): inhibitor; biochemical pActivity 6.19
- NLK (nemo like kinase): inhibitor; biochemical pActivity 5.85
- PIK3C2A (phosphatidylinositol-4-phosphate 3-kinase catalytic subunit type 2 alpha): inhibitor; biochemical pActivity 5.68
- PIK3CA (phosphatidylinositol-4,5-bisphosphate 3-kinase catalytic subunit alpha): inhibitor; biochemical pActivity 6.76
- PRKAG2 (protein kinase AMP-activated non-catalytic subunit gamma 2): inhibitor; biochemical pActivity 5.88
- PTK6 (protein tyrosine kinase 6): inhibitor; biochemical pActivity 5.87
- RAB14 (RAB14, member RAS oncogene family): inhibitor; biochemical pActivity 5.75
- STK16 (serine/threonine kinase 16): inhibitor; biochemical pActivity 6.32
